# ADNP (activity dependent neuroprotector homeobox)

Organism: Homo sapiens
Source: ChEA3, Enrichr query co-occurrence library
Content: the 300 genes that most often appear with the factor in gene lists submitted for enrichment analysis

Co-occurring genes (298):
NCOA3, EP300, SRRM2, ARID1B, POGZ, ARID1A, TBL1XR1, CREBBP, SRCAP, TNRC6B, KMT2C, FOXP1, CHD2, SMARCA4, KDM5B, NCKAP1, PTEN, TRIO, KMT2E, BCLAF1, CUL3, HNRNPU, MYH10, TRIP12, TRAF3,
ERBIN, MED13L, KMT5B, DYRK1A, ASH1L, RFX7, DNMT3A, ANKRD11, SETD5, CTNNB1, BPTF, PXDN, DDX17, NFIB, CTCF, TCF7L2, NCOA6, RNASE12, RBM39, MATR3, CHD4, HHAT, NIPBL, ZMYND8, HNRNPH1,
EPRS1, HNRNPA2B1, SON, KDM6B, DHX15, PUM2, TOP2B, WDFY3, UBR5, ATP1B1, CTDSP2, ATRX, ANK2, SLC38A2, TMPO, DDX3X, ACTB, KMT2A, INTS6, AHNAK, DDX5, PHF2, WAC, TOP1, CSDE1,
HDAC2, DDR2, HNRNPD, BCL11A, HSPA8, FBXO11, KAT6A, ILF2, GTF2I, CHD8, MBNL1, SFPQ, CLTC, POLR1G, BHLHE40, ATP1A1, AURKB, NFIA, CHD6, ATP2A2, MYH9, MRPS7, PUM1, YWHAZ, PDPK1,
PCBP2, RTN4, HSP90AA1, ARHGAP5, GNAS, HNRNPC, PABPC1, GSK3B, SPEN, PIK3R1, SRSF1, WNK1, NPM1, SF3B1, SYNCRIP, STAG2, PRRC2C, HUWE1, GSE1, MACF1, EIF4G2, MYC, SPTBN1, DDX21, XPO1,
HNRNPR, SRSF6, TRIM33, EP400, CHD1, FLNB, PHIP, NUCLEOLIN, DPYSL2, EEF2, HSP90AB1, SERBP1, NUAK1, SPAG9, CAPRIN1, MYO9B, RAD21, NF1, HNRNPK, NCOR1, MAPK1, LMNB1, HNRNPA3, HOOK2, CHD7,
RNF38, TPR, PDS5B, DIDO1, SMARCC2, CHD3, NUCKS1, DHX9, NFAT5, AGO2, LCOR, TXNIP, ITM2C, VIM, TAF4, TRIM28, TCF7L1, SMARCA2, NUFIP2, NSD1, TNPO1, CBX5, PRKDC, APP, PKN1,
ARID2, ZFHX3, KPNB1, EIF4A2, AFF4, NAP1L1, SMC3, CBX3, EGR1, MARCKS, HNRNPM, SMARCC1, EEF1A1, PSMD12, SRSF3, BRD2, BRWD1, LRIG1, RPRD2, IGF1R, POLR2A, DYNC1H1, RERE, LUC7L3, DICER1,
DEK, MSH6, ZC3H11A, SPAST, IRF2BP2, LBR, SET, NCOR2, KHDRBS1, BAZ2A, BAZ1B, DDX6, ILF3, MBD5, NUP153, AHDC1, HNRNPA1, MBD1, OGT, CSNK1E, MKI67, MRPS12, NONO, LARP1, SOX4,
ZNF638, ZC3H4, PBRM1, MAP1B, PRNP, HMGB1, SRSF7, DDIT4, POLR1B, GIGYF1, GAPDH, TOP2A, ZMYM2, XRCC5, MAT2A, GABRB3, TUBB2A, PNN, BIRC6, GATAD2B, CUX1, HIF1A, MED13, RANBP2, JMJD1C,
FUS, MCM6, ATF7IP, ZFR, MTDH, PTBP1, SP3, MARCKSL1, PPM1D, KPNA2, STXBP1, JARID2, PBX1, PARP1, SRRM1, ANKRD17, CHD9, CDC42BPB, SYNE2, HSPA5, FOXO3, HNRNPDL, AXL, RBM25, CSE1L,
PRKAR1A, INSL6, CANX, SLC38A1, DST, TFRC, DNPEP, SETD2, JUP, PPP1CB, MYCBP2, PLEC, TRRAP, AHCTF1, YWHAG, GNPDA1, ACLY, TRA2B, PDS5A, IQGAP1, THRAP3, SLTM, ACTG1
